Organism: Homo sapiens
Source: miEAA, TransmiR Transcription factors precursor

microRNAs (15):
hsa-mir-3124, hsa-mir-4800, hsa-mir-3153, hsa-mir-640, hsa-mir-4745, hsa-mir-4680, hsa-mir-943, hsa-mir-3175, hsa-mir-4485, hsa-mir-3165, hsa-mir-10393, hsa-mir-6891, hsa-mir-4442, hsa-mir-4750, hsa-mir-6719

microRNA set: CIITA
